Organism: Homo sapiens
Source: Harmonizome dataset HMDB Metabolites of Enzymes
Set type: metabolite
Association: protein-metabolite associations by manual literature curation
Measurement: association by literature curation

Genes (34):
- APOA4 (apolipoprotein A4)
- PNLIP (pancreatic lipase)
- MOGAT3 (monoacylglycerol O-acyltransferase 3)
- CPT1B (carnitine palmitoyltransferase 1B)
- PNPLA3 (patatin like domain 3, 1-acylglycerol-3-phosphate O-acyltransferase)
- LIPG (lipase G, endothelial type)
- DGAT2 (diacylglycerol O-acyltransferase 2)
- LPL (lipoprotein lipase)
- CD36 (CD36 molecule (CD36 blood group))
- LIPE (lipase E, hormone sensitive type)
- MTTP (microsomal triglyceride transfer protein)
- MOGAT1 (monoacylglycerol O-acyltransferase 1)
- MGLL (monoglyceride lipase)
- APOC3 (apolipoprotein C3)
- PLB1 (phospholipase B1)
- APOA5 (apolipoprotein A5)
- PNLIPRP1 (pancreatic lipase related protein 1)
- APOB (apolipoprotein B)
- LIPF (lipase F, gastric type)
- CEL (carboxyl ester lipase)
- CPT1A (carnitine palmitoyltransferase 1A)
- APOE (apolipoprotein E)
- SLC27A1 (solute carrier family 27 member 1)
- APOA1 (apolipoprotein A1)
- CPT2 (carnitine palmitoyltransferase 2)
- MOGAT2 (monoacylglycerol O-acyltransferase 2)
- LIPA (lipase A, lysosomal acid type)
- LIPC (lipase C, hepatic type)
- CETP (cholesteryl ester transfer protein)
- DGAT1 (diacylglycerol O-acyltransferase 1)
- PNLIPRP2 (pancreatic lipase related protein 2 (gene/pseudogene))
- CES1 (carboxylesterase 1)
- PNPLA4 (patatin like domain 4, phospholipase and triacylglycerol lipase)
- P4HB (prolyl 4-hydroxylase subunit beta)

Set: TG(22:1(13Z)/20:5(5Z,8Z,11Z,14Z,17Z)/22:2(13Z,16Z))
Link: http://www.hmdb.ca/metabolites/HMDB51857
